Organism: Homo sapiens
Source: Harmonizome dataset GeneRIF Biological Term Annotations
Set type: biological term
Association: gene-biological term associations from literature-supported statements describing functions of genes
Measurement: association by literature curation

Genes (7):
APOL2, BAD, BAK1, BCL2, BCL2L1, BECN1, BLID

Gene list: bh3like
